# ZNF317 (zinc finger protein 317)

Organism: Homo sapiens
Source: ChEA3 tissue library, pancreas
Content: genes co-expressed with the factor in samples of this tissue

Co-expressed genes (300):
ATXN1L, WDR82, USP7, ASB7, ETV3, FHIP2A, PRDM4, API5, FAM168B, SOCS5, GTF3C4, GNA13, SMCR8, CSDE1, BCL2L11, UBQLN1, PTPN11, FEM1B, TRAPPC10, EPC2, SCAF8, FBXW11, EFL1, ANKRD18EP, ILRUN,
ZFP91, UNC119B, CUL3, TATDN2, LSM14A, RYBP, ARL8B, IPMK, SAMTOR, MSL2, SAP30L, PPP1R15B, UBE2J1, BLTP3B, NR1D2, RTL6, NUS1, PPM1B, ZNF664, FOXJ3, SPIN1, RBM27, CDV3, OR2C3, DYNLL2,
RAD23B, MIEF1, HNRNPK, ZBTB6, USP38, JAK1, KLF11, GCC1, TAF5L, SNRK, ARCN1, EAF1, LYSMD3, SGPP1, HIPK1, MAGEE1, NCKAP1, PEX5, GOLPH3, SPTY2D1, FOXJ2, NFIL3, MFAP3, POLR2B, ZRANB1,
SNX18, YTHDF3, ZNF770, KIF3B, PUM2, BAG5, MID2, ZBTB33, HMG20A, RIMOC1, USP12, RNF6, SF3A1, TNKS2, TBC1D22B, CCNY, CCDC47, SRXN1, EIF4B, GNB1, FBXO11, DDX3X, PRPF8, ZNF697, OSBP,
MIER3, DCAF1, ECPAS, AP1AR, BPNT2, MAPK1, SETD7, FASTKD5, CRKL, FYTTD1, ZFR, HIPK3, ETS1, RC3H2, RIPK1, DDX6, TBK1, PPP2CB, MTMR3, CHUK, MARCHF7, SRRD, UBAP1, NCOA5, DHX15,
BICRAL, ZNF510, GZF1, PLAA, XPO4, NRAS, IL6ST, G3BP2, SOCS4, DENND6A, CSGALNACT2, SOCS7, TADA2B, DHX9, TWF1, SPOPL, DCLRE1A, ANKRD13C, PRRC1, TMX2P1, KLHL2, SNX9, FBXO30, NAA30, TAF13,
PLEKHF2, RNF38, RRAGC, TBC1D9, MMGT1, TAB2, RNF19B, PPP4R3A, SS18, ZKSCAN2, OSGIN2, RAB11FIP2, ATMIN, KLHDC10, RAB14, TOP2B, FEM1C, GTF2A1, EDEM1, FAM199X, CASC3, BRPF3, ZNF354C, CAPN7, RHOQ,
CEP120, THAP12, WDR47, XRCC6, MKRN2, GPR107, EGLN1, KAT14, ZNF304, FAM91A1, STAM, GABARAPL1, ZMYND11, POGK, CGGBP1, GAB2, PTBP3, DIP2B, AGFG1, ZFAND5, BTRC, SMIM13, TMED7, OXSR1, AFG3L2,
KDR, KLHL15, FAM8A1, NRF1, DCTN4, PDE4B, FRS2, EIF4EBP2, YRDC, MAP3K2, TMEM167B, FUBP3, RAB39B, LEMD3, IFNGR1, ETF1, SEC63, MTMR12, TMEM170B, MED13L, ETAA1, UBE2K, ACVR1, RAPH1, RMND5A,
CLTC, CTDSP2, MTM1, AP4E1, TM9SF3, VAMP3, KBTBD2, FBXL3, KPNA1, COPS2, KBTBD8, PLEKHB2, ZNF263, AFTPH, CYB561D1, SUCO, UBE2FP1, CLDN12, MTMR6, TRAF6, SCYL2, BTBD1, MTMR10, TXNRD1, TGOLN2,
CAMSAP1, LAMP2, HNRNPH2, GCLC, SMAD4, RANBP6, SELENOI, UBL3, YES1, PJA2, PIK3CA, ADPRH, BMI1, TRAPPC8, STAT3, ADORA2BP1, UBE2Q1, PPP1R8, WDR37, QRICH1, WASHC5, DOCK4, STAG1, CMTM4, JOSD1,
KLHL12, MAPK6, DYRK1A, SMARCA5, ATRN, LRFN5, VPS54, ACBD3, RAPGEF2, ZFP28, LONRF1, SSH1, C2orf69, UBR3, IP6K1, DNAJC14, THUMPD3, MEX3C, WAPL, KIAA0232, LRP12, JAZF1, ZC3H12C, ARMCX5, SLC39A6
